# TLR8-AS1

Organism: Homo sapiens
Source: Enrichr library lncHUB lncRNA Co-Expression
Set type: genes whose expression correlates most with the named gene across public RNA-seq samples
Resource: https://amp.pharm.mssm.edu/lnchub/

Genes (100):
AKAP3, ALPL, ANHX, BEND3, BTG3, C19orf84, C19orf85, CENPA, CHEK2, CPEB1, DAZL, DCAF4L1, DCAF4L2, DDX4, DDX43, DMRT1, DPPA5, ERCC6L, ERVW-1, FAM124B, GIP, HDGFL1, HERC5, HOXD1, HYAL4,
IL12B, IQCF1, IQCF5, KHDC3L, L1TD1, LUZP4, MIIP, MIS18A, MKRN1, MSH2, MYBL2, NANOG, NANOGP8, NANOS3, NLRP9, NR6A1, OOEP, PHC1, PHTF2, PIF1, PIM2, PIWIL2, POU5F1, POU5F1B, RAD51,
RBM38, RBMXL2, RBMXL3, RCC2, RNF17, RPL10L, RPP30, RPS17, RRP9, SALL4, SLC66A3, SOWAHD, SPINDOC, SPMIP9, TBPL2, TCL1B, TDRD10, TGIF2, THAP8, TMSB4X, TSACC, TUBB8, TUBB8B, UNG, USP28,
UTF1, VENTX, VRTN, WDHD1, WDR55, WDR62, WT1, ZAN, ZBTB39, ZFP42, ZNF490, ZNF492, ZNF534, ZNF560, ZNF578, ZNF625, ZNF676, ZNF705B, ZNF705D, ZNF716, ZNF728, ZNF729, ZNF93, ZNF98, ZNF99
